# Marfan syndrome

Organism: Saccharomyces cerevisiae S288C
Source: Alliance of Genome Resources disease annotations
Evidence codes: IEA electronic annotation

A connective tissue disease that is characterized by tall stature, elongated extremities, mitral valve prolapse, aortic dilatation, aortic dissection, and subluxation of the lens.

Associated genes (1):
- MUS81 (Mus81p): implicated via orthology, IEA based on Mus81 (Mmu)

Further genes annotated to more specific terms (1):
ORM2

Identifier: DOID:14323
Synonyms: Marfan's syndrome; Marfans syndrome; Marfan syndrome, type I; MFS; MFS1
Parent terms: is a bone development disease; is a congenital heart disease; is a syndrome; is a aortic disease; is a eye disease; is a genetic disease; is a Multiple Abnormalities
Child terms with annotated genes: Loeys-Dietz syndrome (1)
